GO term: positive regulation of establishment or maintenance of bipolar cell polarity regulating cell shape
Species: Schizosaccharomyces pombe
Database: Gene Ontology annotations
Description: Any process that activates or increases the frequency, rate or extent of establishment or maintenance of bipolar cell polarity regulating cell shape.
Identifier: GO:2000247
Parent terms: is a regulation of establishment or maintenance of bipolar cell polarity regulating cell shape; is a positive regulation of establishment or maintenance of cell polarity regulating cell shape
Regulates: positively regulates establishment or maintenance of bipolar cell polarity regulating cell shape
Child terms with annotated genes: positive regulation of maintenance of bipolar cell polarity regulating cell shape (1)
Aspect: biological process
Evidence codes: IMP mutant phenotype

Genes annotated directly (4):
- cka1 (serine/threonine protein kinase Cka1): involved in, IMP PMID:19646873
- nak1 (PAK-like kinase Nak1): involved in, IMP PMID:19646873
- orb6 (serine/threonine protein kinase Orb6): involved in, IMP PMID:19646873
- shk1 (PAK-like kinase Shk1): involved in, IMP PMID:19646873
